Regulator (lncRNA or gene): HOXA9 (homeobox A9)
Species: Homo sapiens
Database: LncTarD

Positively regulated targets (1):
- HOTAIR (HOX transcript antisense RNA): Malignant glioma, transcriptional regulation, prognosis(-); PMID 29644006
